# regulatory ncRNA-mediated heterochromatin formation

Organism: Candidozyma auris
Source: Gene Ontology annotations
Aspect: biological process
Evidence codes: IEA electronic annotation

A heterochromatin formation-based gene silencing process mediated by a regulatory non-coding RNA molecule that occur before the beginning of trancription.

Genes annotated directly: acts upstream of or within, IEA (5):
- HSP90 (Hsp90 family chaperone HSP82)
- RPB2
- B9J08_005368
- B9J08_001349
- B9J08_001693

Identifier: GO:0031048
Synonyms: ncRNA-mediated heterochromatin formation; RNA interference-like chromatin silencing; RNA-dependent heterochromatin formation; RNA-mediated chromatin silencing; RNA-mediated transcriptional silencing; RNAi-directed chromatin silencing
Parent terms: is a regulatory ncRNA-mediated gene silencing; is a heterochromatin formation
